Organism: Bos taurus
Source: Gene Ontology annotations
Aspect: biological process
Further genes annotated only to more specific terms: 1106
Evidence codes: IBA biological aspect of ancestor; IEA electronic annotation; ISS sequence or structural similarity

Genes annotated directly (1):
- ANKRD54 (ankyrin repeat domain 54): involved in, ISS; IBA

Genes annotated directly: involved in, IBA (13):
DAB2IP LOC112449111 PPM1D PPM1K RASA1 RASA2 RASA3 RASAL3 SAMD5 SASH3 SYNGAP1 TIPE2 TNFAIP8

Genes annotated directly: involved in, IEA (13):
C1QTNF3, CRK, LRRK2, MAP2K3, MAPK3, MAPKAPK5, MAPKBP1, NFAT5, NOL3, RASGRP1, ROS1, TEK, VAV2

GO term: regulation of intracellular signal transduction
Any process that modulates the frequency, rate or extent of intracellular signal transduction.
Identifier: GO:1902531
Synonyms: regulation of intracellular signaling cascade; regulation of intracellular signaling chain
Parent terms: is a regulation of signal transduction
Regulates: regulates intracellular signal transduction
Child terms with annotated genes: regulation of thyroid hormone receptor signaling pathway (1); regulation of TOR signaling (123); regulation of intracellular steroid hormone receptor signaling pathway (44); regulation of hippo signaling (33); regulation of peroxisome proliferator activated receptor signaling pathway (11); regulation of cytoplasmic pattern recognition receptor signaling pathway (102); regulation of canonical NF-kappaB signal transduction (178); regulation of MAPK cascade (320); regulation of retinoic acid receptor signaling pathway (6); regulation of calcium-mediated signaling (40); regulation of small GTPase mediated signal transduction (161); regulation of phosphatidylinositol 3-kinase/protein kinase B signal transduction (122); regulation of SMAD protein signal transduction (32); regulation of stress-activated protein kinase signaling cascade (18); regulation of vitamin D receptor signaling pathway (6); regulation of protein kinase C signaling (5); regulation of nitric oxide-cGMP mediated signal transduction (3); regulation of cAMP/PKA signal transduction (29); regulation of endoplasmic reticulum unfolded protein response (13); regulation of non-canonical NF-kappaB signal transduction (50); regulation of signal transduction by p53 class mediator (52); regulation of cell cycle checkpoint (17); regulation of hypoxia-inducible factor-1alpha signaling pathway (2); negative regulation of intracellular signal transduction (409); positive regulation of intracellular signal transduction (635); regulation of SREBP signaling pathway (5); regulation of intrinsic apoptotic signaling pathway (74)
